# ZNF74 (zinc finger protein 74)

Organism: Homo sapiens
Source: ChEA3 tissue library, osteoblast
Content: genes co-expressed with the factor in samples of this tissue

Co-expressed genes (300):
RBM15B, EHMT1, NUTM2B, DNMT3A, USP22, RAD54L2, LETM1, ZSCAN29, ZSCAN25, ZNF500, IRGQ, ZSCAN12, ZNF496, MTMR4, AXIN1, ZNF324B, TIGD5, RBM23, ZSCAN2, SCAP, CELF1, TRMT44, ZNF286A, CHD4, FEM1A,
NDUFB4P1, NSD1, ZNF786, NINL, RGPD5, SLC35E2A, CEBPA, SETDB1, HSD17B2, NTN3, AMBRA1, KANSL1, DYRK1A, ODAD1, KDM3B, WDR33, CTBP1, ZNF792, DVL2, AMFR, BANP, TBC1D14, ZNF324, TXLNA, PARD3,
BRF1, UNGP3, MOCS3, ZNF619, C19orf67, PTCD1, RGS12, RCC2, GABPB1, SBF1, ZNF746, CTNNB1, RP11-98J23.2, SMG1P4, IPO8P1, E4F1, FZD3, KRABD2, ZNF263, ZBTB40, MCM9, RNF213, DDX18P5, RP11-307N16.6, CTB-179I1.1,
TRIM27, FBXL14, PTPRS, AP3B2, EML2, AC004980.7, TESK2, STARD7, POMK, RBM15, ELOA3P, ZNF124, RP11-322D14.1, ZBTB3, DUSP10, CCDC142, KPNA6, LRIG3, ATP6V0A2, RP11-154D3.1, PABPC1P1, RP11-384L8.2, RETREG3, LENG9, ARID1B,
SAMD11P1, ZSWIM1, H2BC6, AP5B1, CHD8, CTD-2207O23.3, AC007327.6, RP1-102G20.4, ZNF839, ZFP41, H2AC15, MID1IP1, HMGB1P23, DSE, PGBD2, RP11-467I20.4, SOX4, KLHL11, NUP98, MED13L, STON2, RP11-8L18.3, SMIM5, ZNF555, CTB-159G17.4,
RPL7P52, ZNF609, SEBOX, ZNF460, TAS2R9, ZNF658, SMG1P3, RP11-666A8.11, RP11-410C4.2, RASD1, HLA-Z, ELOBP4, ZFYVE26, RP13-461N9.2, ZNF346, RP4-777G9.1, EIF1AD, RP11-532F6.2, NKPD1, SEPTIN7P6, ILF2P1, H2AC20, TRAJ5, AC005086.3, PSMD10P3,
RAB37, HSBP1P1, AC074375.1, H4C4, PCNAP1, RP11-272L13.2, TRIM17, CIAO2AP1, PLCG2, NKX2-3, RP11-1J11.1, RP3-453I5.2, TRIM11, CTD-2008O4.1, H4C5, SMG1P1, PHB1P2, H4C2, PM20D1, CSNK1G2P1, SLC25A47P1, RP11-277I20.2, SLC1A6, ACTR3C, RP11-320P11.1,
RP11-231N9.1, CCDC117, RP11-525G12.1, OR52D1, SNRPGP18, BCL2L11, CFL1P3, COX6CP15, RP11-272L13.4, RIMBP3C, FRAT1, CTC1, ANKRD30BL, H2AC7, B3GAT1, RP11-176H8.1, FOXO3B, RPS2P44, TCF20, RPL10AP1, SMCR8, ASB13, KRT8P46, TPST1, NFU1P2,
MEX3D, TRAPPC2P2, ZNF805, MGA, REPIN1, KRABD3, RPL17P17, CSPG4P11, AC007679.4, CTC-527H23.1, ZNF516, IGHV2-5, RP5-916O11.3, RP1-34B20.21, RP11-95I19.2, MTRNR2L10, DAOA, IGKV1-5, LARP4P, CTD-2146O16.1, RP11-162A12.3, KDM1A, ZNF490, H1-4, AC004945.1,
KLHL21, KRT18P31, H1-5, RPS3AP42, AP000857.2, H4C16, BAP1, KRT18P60, TNRC6B, EYA1, TAS2R8, RP11-21M7.2, H2AC21, RP1-27C22.1, TYSND1, TNPO1P1, OR3D1P, RPS26P5, DHTKD1, AC083875.2, MTRNR2L13, HNRNPF, CLUHP3, TAS2R46, GVQW1,
OR10AA1P, ERVFRD-1, RP11-486G15.1, RP11-9J18.1, CHCHD4P5, ZFAND4, ZNF79, RP11-505P4.5, FANCF, ZSCAN31, RPL26P9, KLHL24, RP11-351O1.4, LGR6, RP11-829H16.5, AIMP1P1, LINGO3, DNM1P51, SUMO2P14, ZNF740, FAM53B, EIF4E2P1, FZD5, UBR5, RP11-592P9.3,
TBL1XR1, RLIMP1, RPS16P5, ZNF709, PSAPL1, CASTOR2, VHL, EVC2, AL358113.1, GPR137C, H2AC4, HRNR, DIP2C-AS1, TPM3P9, KCNJ13, CDAN1, GUSBP9, AC092835.2, PPEF2, AC093084.1, KATNBL1P2, ZNF442, RPS26P21, ZNF747, RP11-775J23.2
